# mantle zone of r7Co

Organism: Mus musculus
Source: Enrichr library Allen Brain Atlas
Set type: genes expressed above or below the brain average in a brain structure
Resource: http://www.brain-map.org/

Up-regulated or higher (301):
Abca4, Abcb7, Acaa2, Acacb, Acadsb, Ace, Ccr9, Acot12, Adam29, Adamts1, Adcy10, Adcy7, Adgrf3, Aga, Agpat2, Alpk1, Alpl, Anxa9, Aqp5, Armc2, Arpc1b, Atad2b, Atp11a, Bcl2a1a, Bdh2,
Bgn, Bst1, C12ORF60, C17ORF97, C1ORF228, C21ORF62, C2ORF73, C3ar1, C6ORF165, C8ORF82, Cab39l, Casp9, Casq1, Ccdc157, Ccdc54, Ccno, Cd74, Cd82, Cdc25a, Cdc42bpg, Cdh3, Cep70, Cfap263, Cfap65, Chchd6,
Chlsn, Chrac1, Chrna9, Ckap2, Cldn1, Cldn2, Clec12a, Clec4n, Clhc1, Cnot2, Ccr4, Col4a4, Col9a3, Coro2a, Cp, Cpsf4, Creb5, Crtap, Ctla4, CYP4F22, Cysltr1, DAZ2, Dcaf4, Ddx3y, Dhx40,
Dnajb9, Dnajc19, Dnajc3, Dpy19l4, Dram2, Dsg1a, Dtymk, Eda2r, Ednra, Efemp1, Efs, Eif2a, Elk4, Emp1, Enam, Eng, Enpp2, Epas1, Ephx1, Ercc3, Etv2, Fabp4, Fads2, Fam110c, Fam111a,
Fam161a, Fam180a, Fancm, Fbn1, Fgfrl1, Fmo5, Fndc3b, Folr1, Foxd1, Frmpd1, Fst, Fzd2, Fzd4, Gja4, Gng5, Gosr1, Gp1ba, Gpr119, Guca1a, Guca2a, Heca, Heph, Hnf4a, Hoxa9, Hoxd8,
Hpdl, Id1, Igf2bp2, Il21, Il6, Impg2, Ino80c, Irf1, Itgb8, Itih2, Kank2, Kdelr2, Lad1, Ldaf1, Lgals3bp, Lif, LOC81691, Lpar3, Lrp10, Lrp5, Lvrn, Lypd3, Lyz1, Mapk1ip1l, Marchf3,
Mcoln3, Med4, Mettl4, Mgmt, Mgp, Miga1, Mitd1, Mmp14, Mmp2, Mmp28, Mmut, Morc4, Mr1, Mrpl18, Mms19, Msx1, Mthfd1l, Mxra8, Myo1h, Naaladl2, Ncr1, Ndp, Nell1, Nkg7, Nme8,
Notch2, Nrm, Ooep, OR11L1, Or2t1, Or51s1, Or52d1, Or9q1, Otx2, Parp16, Parva, Pate2, Pbxip1, Pcolce, Phldb2, Phpt1, Pigp, Pipox, Plin4, Pole2, Ppfibp2, Prdm9, Pkd2, Prlr, Prpf4,
Prps1l1, Prrg3, Prss33, Ptgfr, Ptprh, Rap2c, Rasip1, Rbp1, Reg3a, Reg4, RNASET2, Robo4, Rps27l, Rtel1, S1pr4, SAA2-SAA4, Scamp4, Scarf1, Scx, Sema3b, Serpinb13, Serpini2, Sgk2, Shc4, Siglec1,
Skap1, Slc16a9, Slc22a14, Slc24a5, Slc2a2, Nat2, Slc4a5, Smyd4, Snx8, Sod3, Sostdc1, Spag6, Spast, Spg11, Sspo, Stard6, Steap1, Steap4, Stk4, Stx18, Sumo3, Svep1, Tada2a, TAS2R10, Tax1bp3,
Tbata, Tbc1d16, Tbc1d9, Tcf21, Tcp11x2, Tekt4, Tex12, Tgfb1, Tgm5, Thbd, Ticam1, Timm17a, Timp3, Tktl1, Tlr1, Tlx1, Tmem101, TMEM110-MUSTN1, Tmem232, Tmem237, Tmem72, Tmem95, Tnfsf13, TP53BP2, Traf3ip2,
Trpm3, Trpv4, Tspo, Tssk3, Tube1, Uaca, Ube2v1, Ubxn10, Unc13d, Upk3b, Vcam1, Wdhd1, Wdr86, Wfdc2, Wls, Xpa, Zan, Zcchc4, Zfp217, Zfp28, Zfp488, ZNF454, ZNF502, ZNF595, ZNF658,
ZNF764

Down-regulated or lower (300):
Olfm2, Fga, Glyr1, Ipo9, Chd5, Chfr, Csmd3, Kbtbd4, Psd, Rps2, Cend1, Zfp512b, Pex6, Dus3l, Clcn3, Kidins220, Magee1, Cops6, Zcchc18, Nipal3, Rab3gap1, Dnajc6, Grid1, Ttc1, Marchf6,
Cacna1e, Eprs1, LOC728392, Prkacb, Sumo1, Morf4l2, Bmf, Nin, Tub, Ssr2, Zdbf2, Smarca1, Tnfaip8l1, Matk, Dhx9, Arl4c, Plcd3, Pacsin1, Grip1, G3bp2, Tceal6, Zmiz2, Tlcd3b, Vstm2b, Tmeff2,
Rasgrf2, Atxn10, Ppp1r14c, Gria3, Arrb2, Snrpn, Tbc1d9b, Ptchd1, Aip, Cnnm1, Polr3b, Snurf, Nsg1, Morf4l1, C4ORF46, Ip6k2, Nicn1, Cacna2d3, Pnma8b, Dbr1, Selenok, Ldb1, Sim2, Sv2a, C19ORF66,
Flot2, Celf4, Fam117b, Ipo4, E2f3, Ube2k, Ptprn, Disp2, Zfp93, Lrp11, Gnao1, Idh3g, Sdf4, Flywch1, Svop, Rab2a, Tmod3, Lhfpl4, Secisbp2, Hap1, Ube2c, Pik3c3, Actr1b, Gnl3l, Or4q3,
Gap43, Cdh13, Slc9a6, Cdadc1, Eef1a2, Kpnb1, Uba2, Tmem179, Prkce, Rtn1, Abr, Akap11, Atp8a1, Mfn2, Atp6v0c, Cacna2d1, Nudcd1, Tubb3, Scg5, Add2, Donson, Chuk, Ap3b2, Pim2, Atp13a2,
Sf3a3, Nlgn3, Uchl1, Erc2, Fry, Tpd52l2, Umps, Gprasp1, Peg3, Mttp, Scn2a, Mtmr7, Lmod3, Uqcrfs1, Selenow, Pdxk, Ppp1r1a, Stmn2, Adam15, Mrpl50, Urm1, Eid1, Slc25a23, Syngr1, KIAA1467,
P4htm, Bex1, Klhl11, Cct7, Ca8, Usp22, Fyb1, Dynlrb1, Serinc1, Scn2b, Nub1, Ptdss1, Tmem79, Wdfy3, Trmt1, Camk2b, Abhd12, Atp8b2, Dnajc11, ZNF804B, Zdhhc17, Rab11fip3, Spats2l, Slf2, Ptp4a3,
Man1b1, Gabrb2, Cfdp1, Pdp1, Cadm1, Tspan7, Ilf3, Fkbp3, Ogfod1, Trim44, St8sia3, Vgf, Bloc1s2, L3mbtl1, Prkar1b, Bbs4, Med12l, Slitrk3, Mapk8ip3, Rab6a, Atxn7, Slitrk1, Ip6k1, Cyfip2, Exoc3,
Dctn4, Lbx1, Gps1, Birc6, Upf3a, Vapa, Madd, Lrrc7, Prrc2b, Il1rapl1, Ttc14, Shc3, Aatf, Lmtk3, Spock2, Tafa5, Snx3, Pitx1, Rere, Brd1, Stxbp2, Faim2, Vps33a, Pja1, Rpap3,
ZNF780A, Uhmk1, Ube2o, Tatdn2, Ctns, Syp, Klhdc2, Pja2, Astn1, Amd1, Acin1, Dcaf7, Nedd8, Phf12, Synj2bp, Cdh10, Dym, Eif3h, Npdc1, Sez6l, Map2k1, Bzw1, Sgsm1, Hprt1, Syn2,
Lyrm4, Actr8, Mapt, Nr1i2, Rap1gap, Prelid1, Unc80, Cacnb2, Fam50a, Grb2, Ank3, Evl, Celsr3, Gpr171, Trp53bp1, Usp29, Fstl5, Spryd3, Ptprs, Vamp5, Dusp7, Spock3, Snapin, Fbxw11, Srsf3,
Etnk1, Nsfl1c, Cbln2, Lnpep, Mdh2, Prkar1a, Tcea2, Usp30, Myef2, Strap, Sub1, Tmem201, Mapre3, Pdpk1, Rpl17, Nxph1, Syn1, Dohh, Cdc50a, Zc3h11a, Aimp1, Ascl1, Ppp1r26, Ylpm1, Reep2
